Seasonal Affective Disorder
Homo sapiens, Harmonizome dataset DisGeNET Gene-Disease Associations

A mental depression that involves presentation of depressive symptoms only during a specific season of the year. (Human Disease Ontology, DOID_0060167)

Link: https://www.disgenet.org/browser/0/1/0/C0085159
Set type: disease
Association: gene-disease associations curated from genetic association studies
Measurement: genetic association by data aggregation from genome-wide association and other genetic association studies

Genes (55):
- A2M (alpha-2-macroglobulin)
- ACE (angiotensin I converting enzyme)
- AMY1A (amylase alpha 1A)
- AMY1B (amylase alpha 1B)
- AMY1C (amylase alpha 1C)
- BAG3 (BAG cochaperone 3)
- BDNF (brain derived neurotrophic factor)
- BMAL1 (basic helix-loop-helix ARNT like 1)
- CLOCK (clock circadian regulator)
- COMT (catechol-O-methyltransferase)
- CRH (corticotropin releasing hormone)
- CRHR1 (corticotropin releasing hormone receptor 1)
- CRY1 (cryptochrome circadian regulator 1)
- CRY2 (cryptochrome circadian regulator 2)
- DHX40 (DEAH-box helicase 40)
- DRD4 (dopamine receptor D4)
- FARP2 (FERM, ARH/RhoGEF and pleckstrin domain protein 2)
- GABRA2 (gamma-aminobutyric acid type A receptor subunit alpha2)
- GAD1 (glutamate decarboxylase 1)
- GNB3 (G protein subunit beta 3)
- GPR50 (G protein-coupled receptor 50)
- GRPR (gastrin releasing peptide receptor)
- GTF2I (general transcription factor IIi)
- HTR1A (5-hydroxytryptamine receptor 1A)
- HTR2A (5-hydroxytryptamine receptor 2A)
- HTR2C (5-hydroxytryptamine receptor 2C)
- IGBP1 (immunoglobulin binding protein 1)
- IL6 (interleukin 6)
- KRT20 (keratin 20)
- LPP (LIM domain containing preferred translocation partner in lipoma)
- MAOA (monoamine oxidase A)
- MME (membrane metalloendopeptidase)
- MS4A1 (membrane spanning 4-domains A1)
- NPAS2 (neuronal PAS domain protein 2)
- NPY (neuropeptide Y)
- NR1D1 (nuclear receptor subfamily 1 group D member 1)
- OPN1SW (opsin 1, short wave sensitive)
- OPN4 (opsin 4)
- OPRM1 (opioid receptor mu 1)
- PADI4 (peptidyl arginine deiminase 4)
- PDE4A (phosphodiesterase 4A)
- PER3 (period circadian regulator 3)
- POMC (proopiomelanocortin)
- PRB1 (proline rich protein BstNI subfamily 1)
- PSEN1 (presenilin 1)
- PSIP1 (PC4 and SRSF1 interacting protein 1)
- RGS2 (regulator of G protein signaling 2)
- RORA (RAR related orphan receptor A)
- RORB (RAR related orphan receptor B)
- SET (SET nuclear proto-oncogene)
- SLC6A3 (solute carrier family 6 member 3)
- SLC6A4 (solute carrier family 6 member 4)
- SPIN1 (spindlin 1)
- TPH2 (tryptophan hydroxylase 2)
- ZBTB20 (zinc finger and BTB domain containing 20)
